GO term: L-leucine:2-oxoglutarate transaminase activity
Species: Homo sapiens
Database: Gene Ontology annotations
Description: Catalysis of the reaction:L-leucine + 2-oxoglutarate = 4-methyl-2-oxopentanoate + L-glutamate.
Identifier: GO:0052654
Synonyms: L-leucine aminotransferase activity; L-leucine-2-oxoglutarate transaminase activity
Parent terms: is a branched-chain-amino-acid:2-oxoglutarate transaminase activity
Aspect: molecular function
Evidence codes: IBA biological aspect of ancestor; IDA direct assay; IEA electronic annotation; ISS sequence or structural similarity

Genes annotated directly (2):
- BCAT1 (branched chain amino acid transaminase 1): enables, ISS; IBA; IEA
- BCAT2 (branched chain amino acid transaminase 2): enables, IDA PMID:8702755; IBA; IEA
